Gene set: Golgi to plasma membrane transport (GO:0006893)
Species: Drosophila melanogaster
Database: FlyEnrichr library GO Biological Process 2018
Set type: genes annotated to a Gene Ontology biological process

Genes (23):
- Arf1 (ADP ribosylation factor 1)
- Arf4 (ADP ribosylation factor 4)
- Arfrp1 (ADP-ribosylation factor related protein 1)
- CG31495 (uncharacterized protein)
- CG5447 (uncharacterized protein)
- CG7083 (uncharacterized protein)
- CG9356 (uncharacterized protein)
- comt (comatose)
- fidipidine (fidipidine)
- Nsf2 (N-ethylmaleimide-sensitive factor 2)
- sau (sauron)
- Sec10 (Secretory 10)
- Sec15 (Secretory 15)
- Sec3 (Secretory 3)
- Sec5 (Secretory 5)
- Sec6 (Secretory 6)
- Sec71 (Secretory 71)
- Sec8 (Secretory 8)
- Snap24 (Synaptosomal-associated protein 24kDa)
- Snap25 (Synaptosomal-associated protein 25kDa)
- Sys1 (Sys1 golgi trafficking protein)
- Tomosyn (tomosyn)
- wls (wntless)
